Disease: tibial muscular dystrophy
Species: Homo sapiens
Database: Rat Genome Database disease ontology annotations
Description: A distal myopathy that is characterized by autosomal dominant inheritance of late-onset muscular dystrophy beginning in the anterior compartment of the legs that has material basis in heterozygous mutation in the gene encoding the giant skeletal muscle protein titin (TTN) on chromosome 2q31.
Identifier: DOID:0111078
Synonyms: distal titinopathy; Finnish Markesbery muscular dystrophy; Finnish tibial muscular dystrophy; tardive tibial muscular dystrophy; tibial muscular dystrophies; TMD
Parent terms: is a autosomal dominant disease; is a distal myopathy
Evidence codes: IAGP association of genotype and phenotype; ISS sequence or structural similarity

Genes annotated directly (14):
- LOC126806433: IAGP from ClinVar PMID:25741868
- LOC129935185: IAGP from ClinVar PMID:25741868
- LOC129935183: IAGP from ClinVar PMID:23861362
- TTN (titin): IAGP from ClinVar; IAGP from OMIM; IAGP from ClinVar PMID:17344846; 21 more
- LOC126806431: IAGP from ClinVar PMID:25741868
- LOC126806423: IAGP from ClinVar PMID:23861362; IAGP from ClinVar PMID:24033266; IAGP from ClinVar PMID:25741868
- LOC126806432: IAGP from ClinVar PMID:24033266
- LOC126806428: IAGP from ClinVar PMID:23861362
- LOC126806429: IAGP from ClinVar PMID:25741868
- LOC126806425: IAGP from ClinVar PMID:23396983
- LOC126806420: IAGP from ClinVar PMID:17344846; IAGP from ClinVar PMID:21810661
- LOC126806424: IAGP from ClinVar PMID:24033266; IAGP from ClinVar PMID:25741868
- TTN-AS1 (TTN antisense RNA 1): IAGP from ClinVar; IAGP from ClinVar PMID:17344846; IAGP from ClinVar PMID:17576681; 14 more
- LOC126806421: IAGP from ClinVar; IAGP from ClinVar PMID:24033266; IAGP from ClinVar PMID:25741868
